Organism: Homo sapiens
Source: DGIdb

Targets (5):
- GMNN (geminin DNA replication inhibitor): DTC
- VDR (vitamin D receptor): DTC
- ATXN2 (ataxin 2): DTC
- GLP1R (glucagon like peptide 1 receptor): DTC
- ALDH1A1 (aldehyde dehydrogenase 1 family member A1): DTC

Compound: DNDI1417185
